Organism: Sus scrofa
Source: TISSUES (Jensen lab), knowledge channel; confidence from 1 to 5
Aspect: BrendaTissueOBO

Genes annotated directly (3):
- CD59 (CD59 molecule): confidence 4, UniProtKB-RC
- CYB5A (cytochrome b5 type A): confidence 4, UniProtKB-RC
- TXN (thioredoxin): confidence 4, UniProtKB-RC

Term: erythrocyte
Any of the hemoglobin-containing cells that carry oxygen to the tissues and are responsible for the red color of vertebrate blood.
Identifier: BTO:0000424
Parent terms: is a hematopoietic cell
